Relations of Homo sapiens OBP2A in curated interaction databases, through Pathway Commons

OBP2A interacts with ADRB2 (IntAct/BioGRID) [PMID 28298427]; CLN5 (IntAct/BioGRID) [PMID 26186194, 28514442]; COL6A2 (IntAct/BioGRID) [PMID 26186194, 28514442]; ERBIN (IntAct/BioGRID) [PMID 28514442, 33961781]; LRP2 (BioGRID) [PMID 26186194]; MOXD1 (BioGRID) [PMID 26186194]; OBP2B (IntAct/BioGRID) [PMID 26186194, 28514442, 33961781]; OR1G1 (HPRD) [PMID 12379593]; PPIB (IntAct/BioGRID) [PMID 30021884]; TXNDC15 (IntAct/BioGRID) [PMID 26186194, 28514442, 33961781].